Disease: Ventricular Fibrillation, Paroxysmal Familial, 2
Species: Rattus norvegicus
Database: Rat Genome Database disease ontology annotations
Identifier: DOID:9002426
Synonyms: VF2
Parent terms: is a Paroxysmal Ventricular Fibrillation
Evidence codes: ISO sequence orthology

Genes annotated directly (1):
- Dpp6 (dipeptidyl peptidase like 6): ISO from OMIM; ISO from ClinVar PMID:25741868
